microRNA set: Chchd4
Species: Mus musculus
Database: miEAA, NPInter mature

microRNAs (14):
- mmu-miR-380-3p
- mmu-miR-453
- mmu-miR-1199-5p
- mmu-miR-802-5p
- mmu-miR-291b-3p
- mmu-miR-883a-3p
- mmu-miR-378a-3p
- mmu-miR-351-5p
- mmu-miR-665-3p
- mmu-miR-125a-3p
- mmu-miR-691
- mmu-miR-125b-2-3p
- mmu-miR-19b-3p
- mmu-miR-291a-3p
